Disease: ariboflavinosis
Species: Homo sapiens
Database: GenCC gene-disease validity submissions
Identifier: MONDO:0004573

Genes (1):
- SLC52A1 (solute carrier family 52 member 1): limited (unknown, Labcorp Genetics (formerly Invitae)) PMID:17689999 PMID:21089064; moderate (autosomal dominant, PanelApp Australia) PMID:17689999 PMID:29122468
